hyaluronan metabolic process
Bos taurus, Gene Ontology annotations

The chemical reactions and pathways involving hyaluronan, the naturally occurring anionic form of hyaluronic acid. Hyaluronan is a type of non-sulfated glycosaminoglycan composed of the repeating disaccharide unit beta(1,4)-D-glucuronic acid-beta(1,3)-N-acetyl-D-glucosamine.

Identifier: GO:0030212
Synonyms: hyaluronan metabolism
Parent terms: is a glycosaminoglycan metabolic process
Child terms with annotated genes: hyaluronan biosynthetic process (6); hyaluronan catabolic process (18)
Aspect: biological process
Evidence codes: IEA electronic annotation; ISS sequence or structural similarity

Genes annotated directly (1):
- HYAL1 (hyaluronidase 1): involved in, IEA; ISS

Genes annotated directly: involved in, IEA (5):
- ITIH1 (inter-alpha-trypsin inhibitor heavy chain 1)
- ITIH2 (inter-alpha-trypsin inhibitor heavy chain 2)
- ITIH3 (inter-alpha-trypsin inhibitor heavy chain 3)
- ITIH4 (inter-alpha-trypsin inhibitor heavy chain 4)
- ITIH5 (inter-alpha-trypsin inhibitor heavy chain 5)

Further genes annotated to more specific terms (23):
- HAS2 (hyaluronan synthase 2)
- E1BBU8
- CD44 (CD44 molecule)
- HEXA (hexosaminidase subunit alpha)
- LYVE1 (lymphatic vessel endothelial hyaluronan receptor 1)
- HYAL2 (hyaluronidase 2)
- SPAM1 (sperm adhesion molecule 1)
- HAS3 (hyaluronan synthase 3)
- LOC101904377 (beta-glucuronidase-like)
- HYAL3 (hyaluronidase 3)
- HAS1 (hyaluronan synthase 1)
- LOC509761 (hyaluronidase PH-20)
- STAB2 (stabilin 2)
- CEMIP2 (cell migration inducing hyaluronidase 2)
- DERPC (DERPC proline and glycine rich nuclear protein)
- TGFB1 (transforming growth factor beta 1)
- HMMR (hyaluronan mediated motility receptor)
- HYAL4 (hyaluronidase 4)
- GUSB (glucuronidase beta)
- IL1B (interleukin 1 beta)
- ABCC5 (ATP binding cassette subfamily C member 5)
- FGF2 (fibroblast growth factor 2)
- SLC9A1 (solute carrier family 9 member A1)
